Organism: Homo sapiens
Source: Harmonizome dataset Pathway Commons Protein-Protein Interactions
Set type: interacting protein
Association: protein-protein associations from low-throughput or high-throughput protein-protein interaction data
Measurement: association by data aggregation

Genes (208):
ABO, ACTB, ACTG1, ACTN1, ACTN4, AHNAK, ANP32B, ANXA11, ANXA2, ANXA6, AP2B1, AP3D1, AP3S1, APEX1, ARF1, ARF5, ARHGDIB, ARHGEF7, ARL2, ATP6V1A, ATP6V1B2, ATP6V1C1, ATP6V1E1, AXIN1, C11ORF48,
C3, C4A, C4B, CAND1, CAPZA1, CAPZA2, CASP10, CD151, CD44, CD81, CD82, CD9, CDC42, CDC42BPB, CDK1, CFL1, CHMP2A, CHMP4B, CLDN3, CLTC, CNN2, COMMD5, COPB1, COPZ1, CPNE1,
CSE1L, CSK, CYFIP1, DLG4, DNM1L, DNM2, DYNC1H1, DYNC1LI1, EHD1, EHD4, EML4, ENO1, EPB41L2, EZR, FCSK, FEN1, FLNA, FLNB, FLNC, FNTA, G3BP1, GAPDH, GET4, GPA33, GSK3B,
HLA-A, HLA-B, HNF4A, IFIT5, IFRD1, IPO5, IPO7, IQGAP1, IQGAP2, ITGA2, ITGA3, ITGA6, ITGB1, ITGB4, JAG1, KHDRBS1, KIF5B, KLC1, KPNB1, LASP1, LDHA, LDHB, LGALS4, LLGL1, LRRC57,
LRRFIP1, MAGED2, MAP4, MAPK1, MAPK3, MARCKSL1, MSN, MX1, MYH14, MYH9, MYL12A, MYL6, MYL6B, MYO1D, NAA15, NACA, NCAPG, PCNA, PDCD10, PHGDH, PKM, PLAA, PLCB3, PLEC, PLXNB2,
PPL, PPP1CA, PPP2R1A, PPP2R2A, PPP5C, PRKDC, PRRC1, PTGFRN, RAB11A, RAB15, RAB1A, RAB21, RAB5B, RAB5C, RAB7A, RAB8A, RABL6, RAC1, RAC2, RACK1, RALB, RAN, RANGAP1, RCC2, RDX,
RHOC, RHOG, RIGI, RPRD1B, SAMHD1, SARNP, SART3, SEC31A, SELENBP1, SEPTIN11, SEPTIN2, SEPTIN7, SEPTIN9, SET, SETD3, SH3GL2, SLK, SNX1, SNX2, SPTAN1, SPTBN1, SRC, SRP14, SRP54, SRP68,
SRP72, SSRP1, STIP1, STK39, STX3, TFRC, TKFC, TLN1, TNPO1, TPD52, TPM3, TRAPPC3, TRIM28, TSPAN4, UBC, UBE2O, UBQLN1, UBQLN2, UBXN1, USO1, VPS4B, VSNL1, WASHC2C, WASHC3, WASHC4,
WNK1, XPO1, XPO4, XPO5, XPO7, XPOT, YES1, ZWILCH

Set: CD46
CD46 molecule, complement regulatory protein. The protein encoded by this gene is a type I membrane protein and is a regulatory part of the complement system. The encoded protein has cofactor activity for inactivation of complement components C3b and C4b by serum factor I, which protects the host cell from damage by complement. In addition, the encoded protein can act as a receptor for the Edmonston strain of measles virus, human herpesvirus-6, and type IV pili of pathogenic Neisseria. Finally, the protein encoded by this gene may be involved in the fusion of the spermatozoa with the oocyte during fertilization. Mutations at this locus have been associated with susceptibility to hemolytic uremic syndrome. Alternatively spliced transcript variants encoding different isoforms have been described. [provided by RefSeq, Jun 2010] (NCBI Entrez Gene Database, 4179)
Link: http://www.ncbi.nlm.nih.gov/gene/4179
